PH
Caenorhabditis elegans, WormEnrichr library Pfam Domains 2019

Set type: genes whose proteins contain a domain or belong to a family

Genes (21):
- akt-1 (Serine/threonine-protein kinase akt-1)
- akt-2 (Serine/threonine-protein kinase akt-2)
- ani-1 (Anillin-like protein 1)
- ani-2 (Anillin-like protein 2)
- ani-3 (Anillin-like protein 3)
- cnk-1 (Connector enhancer of kinase suppressor of ras)
- cnt-1 (ANK_REP_REGION domain-containing protein;Arf-GAP with coiled-coil, ANK repeat and PH domain-containing protein 2;Truncated cnt-1)
- dkf-2 (Serine/threonine-protein kinase dkf-2)
- dyn-1 (Dynamin)
- grp-1 (GTP exchange factor for ARFs 1)
- mig-10 (Abnormal cell migration protein 10)
- mtm-5 (Myotubularin-related protein 5)
- pac-1 (GTPase-activating protein pac-1;PH domain-containing protein;Rho-GAP domain-containing protein)
- soc-1 (Multisubstrate adapter protein soc-1)
- sos-1 (Son of sevenless homolog)
- stn-1 (Syntrophin-1)
- tag-325 (Rho-GAP domain-containing protein;WW domain-containing protein tag-325)
- unc-104 (Kinesin-like protein unc-104)
- unc-112 (Protein unc-112)
- unc-31 (Calcium-dependent secretion activator)
- vav-1 (Protein vav;Protein vav-1)
